ectrodactyly
Mus musculus, Mouse Genome Informatics, Mammalian Phenotype annotations of single-gene genotypes

absence of the middle rays, i.e., the central digits; usually associated with cleft hands/feet and may also include syndactyly or aplasia of remaining digits

Identifier: MP:0005230
Parent terms: is a abnormal digit morphology

Genes whose perturbation gives this phenotype (9):
- Dlx5 (distal-less homeobox 5): Dlx5/Dlx6<tm1Levi>/Dlx5/Dlx6<tm1Levi> PMID:12112878
- Dlx6 (distal-less homeobox 6): Dlx5/Dlx6<tm1Levi>/Dlx5/Dlx6<tm1Levi> PMID:12112878
- Hoxa13 (homeobox A13): Hoxa13<Hd>/Hoxa13<Hd> PMID:5519671
- Hoxd (homeobox D cluster): Hoxd<tm11Ddu>/Hoxd<tm11Ddu> PMID:11101844
- Hoxd13 (homeobox D13): Hoxd13<tm1Ddu>/Hoxd13<tm1Ddu> PMID:11543619; Hoxd13<spdh>/Hoxd13<spdh> PMID:11543619; Hoxd13<spdh>/Hoxd13<+> PMID:11543619; 1 more
- Ift122 (intraflagellar transport 122): Mbd4/Ift122<tm1Abc>/Mbd4/Ift122<tm1Abc> PMID:19000668
- lgl (legless): lgl/lgl PMID:3406741
- Mbd4 (methyl-CpG binding domain protein 4): Mbd4/Ift122<tm1Abc>/Mbd4/Ift122<tm1Abc> PMID:19000668
- Trp63 (transformation related protein 63): Trp63<tm1Aam>/Trp63<+> PMID:18326838; Trp63<tm2.1Aam>/Trp63<tm3Aam> PMID:23775923
